anterior neural rod
Danio rerio, Alliance of Genome Resources curated wild-type expression

Rostral portion of the neural rod.  Develops into the anterior neural tube.

Identifier: ZFA:0007031
Parent terms: is a anatomical entity; is a portion of tissue; part of neural rod
Child terms with annotated genes: midbrain neural rod (89); forebrain midbrain boundary neural rod (8); forebrain neural rod (68)
Aspect: zebrafish anatomy

Genes expressed here (37):
- six3a (SIX homeobox 3a): (Segmentation:10-13 somites, RNA in situ) PMID:29961393; (Segmentation:5-9 somites, RNA in situ) PMID:21360790
- emx3 (empty spiracles homeobox 3): (Segmentation:5-9 somites, RNA in situ) PMID:38378191
- six3b (SIX homeobox 3b): (Segmentation:5-9 somites, RNA in situ) PMID:38378191; (Segmentation:5-9 somites, RNA in situ) PMID:31290212
- grhl2b (grainyhead like transcription factor 2b): (Segmentation:5-9 somites, RNA in situ) PMID:22223680
- shha (sonic hedgehog signaling molecule a): (Segmentation:5-9 somites, RNA in situ) PMID:8269519
- sap30l (sap30-like): (Segmentation:5-9 somites, RNA in situ) PMID:22821512
- sfrp5 (secreted frizzled-related protein 5): (Segmentation:1-4 somites, RNA in situ) PMID:23638093; (Segmentation:20-25 somites, RNA in situ) PMID:23638093; 5 more
- cxcl12a (C-X-C motif chemokine ligand 12a): (Segmentation:5-9 somites, RNA in situ) PMID:17537794
- lnx2b (ligand of numb-protein X 2b): (Segmentation:5-9 somites, RNA in situ) PMID:19668196
- cdh1 (cadherin 1, type 1, E-cadherin (epithelial)): (Segmentation:5-9 somites, RNA in situ) PMID:20005219
- sfrp1a (secreted frizzled-related protein 1a): (Segmentation:5-9 somites, RNA in situ) PMID:38378191
- ncam1a (neural cell adhesion molecule 1a): (Segmentation:5-9 somites, RNA in situ) PMID:20005219
- rax (retina and anterior neural fold homeobox): (Segmentation:10-13 somites, RNA in situ) PMID:29961393
- nr2f2 (nuclear receptor subfamily 2, group F, member 2): (Segmentation:5-9 somites, RNA in situ) PMID:22836912
- foxg1a (forkhead box G1a): (Segmentation:5-9 somites, RNA in situ) PMID:38378191
- sox4a (SRY-box transcription factor 4a): (Segmentation:5-9 somites, RNA in situ) PMID:25557621
- neurog1 (neurogenin 1): (Segmentation:5-9 somites, RNA in situ) PMID:38378191
- vax1 (ventral anterior homeobox 1): (Segmentation:10-13 somites, RNA in situ) PMID:29961393
- spaw (southpaw): (Segmentation:5-9 somites, RNA in situ) PMID:18045845
- sema6a (sema domain, transmembrane domain (TM), and cytoplasmic domain, (semaphorin) 6A): (Segmentation:5-9 somites, RNA in situ) PMID:24917502
- sp8a (sp8 transcription factor a): (Segmentation:5-9 somites, RNA in situ) PMID:38378191
- cdh2 (cadherin 2, type 1, N-cadherin (neuronal)): (Segmentation:5-9 somites, RNA in situ) PMID:18045497; (Segmentation:5-9 somites, RNA in situ) PMID:20005219; 1 more
- tjp1a (tight junction protein 1a): (Segmentation:5-9 somites, immunohistochemistry) PMID:22466506
- irx1a (iroquois homeobox 1a): (Segmentation:5-9 somites, RNA in situ) PMID:17685478
- atp1b3a (ATPase Na+/K+ transporting subunit beta 3a): (Segmentation:5-9 somites, RNA in situ) PMID:8951667
- ascl1a (achaete-scute family bHLH transcription factor 1a): (Segmentation:5-9 somites, RNA in situ) PMID:7813774; (Segmentation:10-13 somites, RNA in situ) PMID:7813774
- gli1 (GLI family zinc finger 1): (Segmentation:5-9 somites, RNA in situ) PMID:12620981
- plxna2 (plexin A2): (Segmentation:5-9 somites, RNA in situ) PMID:24917502; (Segmentation:10-13 somites, RNA in situ) PMID:24917502
- zic2a (zic family member 2 (odd-paired homolog, Drosophila), a): (Segmentation:5-9 somites, RNA in situ) PMID:23665173
- rasl11b (RAS-like, family 11, member B): (Segmentation:5-9 somites, RNA in situ) PMID:18197245
- fgf8a (fibroblast growth factor 8a): (Segmentation:10-13 somites, RNA in situ) PMID:29961393; (Segmentation:5-9 somites, RNA in situ) PMID:38378191
- emx1 (empty spiracles homeobox 1): (Segmentation:10-13 somites, RNA in situ) PMID:17692837
- nectin1a (nectin cell adhesion molecule 1a): (Segmentation:10-13 somites, RNA in situ) PMID:19097185
- pax2a (paired box 2a): (Segmentation:5-9 somites, RNA in situ) PMID:25013380; (Segmentation:5-9 somites, RNA in situ) PMID:33365313; 2 more
- zic1 (zic family member 1 (odd-paired homolog, Drosophila)): (Segmentation:5-9 somites, RNA in situ) PMID:38378191
- alcamb (activated leukocyte cell adhesion molecule b): (Segmentation:5-9 somites, RNA in situ) PMID:20005219
- zic2b (zic family member 2 (odd-paired homolog, Drosophila) b): (Segmentation:5-9 somites, RNA in situ) PMID:23665173

Further genes annotated to more specific terms (120):
- ackr3a (atypical chemokine receptor 3a)
- ackr3b (atypical chemokine receptor 3b)
- adamts18 (ADAM metallopeptidase with thrombospondin type 1 motif, 18)
- atr (ATR checkpoint kinase)
- auts2a (activator of transcription and developmental regulator AUTS2 a)
- bckdk (branched chain keto acid dehydrogenase kinase)
- bhlhe22 (basic helix-loop-helix family, member e22)
- bmpr1ba (bone morphogenetic protein receptor type 1Ba)
- boc (BOC cell adhesion associated, oncogene regulated)
- csrnp1b (cysteine and serine rich nuclear protein 1b)
- dbx1a (developing brain homeobox 1a)
- dkk1b (dickkopf WNT signaling pathway inhibitor 1b)
- dmbx1a (diencephalon/mesencephalon homeobox 1a)
- dmbx1b (diencephalon/mesencephalon homeobox 1b)
- dusp6 (dual specificity phosphatase 6)
- ebf2 (EBF transcription factor 2)
- efna2a (ephrin A2a)
- efnb2a (ephrin B2a)
- emilin1a (elastin microfibril interfacer 1a)
- enc3 (ectodermal-neural cortex 3)
- eomesa (eomesodermin homolog a)
- epha7 (eph receptor A7)
- esf1 (ESF1 nucleolar pre-rRNA processing protein)
- etv4 (ETS variant transcription factor 4)
- exd1 (exonuclease 3'-5' domain containing 1)
- fbrsl1 (fibrosin like 1)
- fgf3 (fibroblast growth factor 3)
- fgfr1a (fibroblast growth factor receptor 1a)
- fgfr1b (fibroblast growth factor receptor 1b)
- fgfr2 (fibroblast growth factor receptor 2)
- fibinb (fin bud initiation factor b)
- fosaa (Fos proto-oncogene, AP-1 transcription factor subunit a)
- fosab (Fos proto-oncogene, AP-1 transcription factor subunit b)
- fosl2 (FOS like 2, AP-1 transcription factor subunit)
- foxa2 (forkhead box A2)
- foxb1b (forkhead box B1b)
- foxd2 (forkhead box D2)
- fsta (follistatin a)
- gbx2 (gastrulation brain homeobox 2)
- gli3 (GLI family zinc finger 3)
- gsx2 (GS homeobox 2)
- her4.1 (hairy-related 4, tandem duplicate 1)
- her8a (hairy-related 8a)
- hes1 (hes family bHLH transcription factor 1)
- hgfa (hepatocyte growth factor a)
- hs3st3b1b (heparan sulfate-glucosamine 3-sulfotransferase 3B1b)
- id2a (inhibitor of DNA binding 2a)
- id:ibd2031 (id:ibd2031)
- id:ibd2217 (id:ibd2217)
- ier2a (immediate early response 2a)
- il17rd (interleukin 17 receptor D)
- irx1b (iroquois homeobox 1b)
- irx3b (iroquois homeobox 3b)
- irx7 (iroquois homeobox 7)
- jag2b (jagged canonical Notch ligand 2b)
- kirrel1a (kirre like nephrin family adhesion molecule 1a)
- lhx2b (LIM homeobox 2b)
- lmx1ba (LIM homeobox transcription factor 1, beta a)
- lmx1bb (LIM homeobox transcription factor 1, beta b)
- lrrtm1 (leucine rich repeat transmembrane neuronal 1)
- mab21l2 (mab-21-like 2)
- mcm2 (minichromosome maintenance complex component 2)
- meis1b (Meis homeobox 1 b)
- meis2a (Meis homeobox 2a)
- met (MET proto-oncogene, receptor tyrosine kinase)
- msx1a (muscle segment homeobox 1a)
- msx1b (muscle segment homeobox 1b)
- msx3 (muscle segment homeobox 3)
- nav2b (neuron navigator 2b)
- ndst2b (N-deacetylase/N-sulfotransferase (heparan glucosaminyl) 2b)
- negr1 (neuronal growth regulator 1)
- neurod1 (neuronal differentiation 1)
- nkx2.2a (NK2 homeobox 2a)
- nr2f1a (nuclear receptor subfamily 2, group F, member 1a)
- nr2f1b (nuclear receptor subfamily 2, group F, member 1b)
- nr2f5 (nuclear receptor subfamily 2, group F, member 5)
- nr2f6b (nuclear receptor subfamily 2, group F, member 6b)
- ntn1b (netrin 1b)
- otpb (orthopedia homeobox b)
- otx1 (orthodenticle homeobox 1)
- otx2a (orthodenticle homeobox 2a)
- otx2b (orthodenticle homeobox 2b)
- pax3a (paired box 3a)
- pax3b (paired box 3b)
- pax6a (paired box 6a)
- pax7a (paired box 7a)
- pcdh19 (protocadherin 19)
- pdgfaa (platelet-derived growth factor alpha polypeptide a)
- pdgfbb (platelet derived growth factor subunit Bb)
- pou3f1 (POU class 3 homeobox 1)
- ptch2 (patched 2)
- qkib (QKI, KH domain containing, RNA binding b)
- raraa (retinoic acid receptor, alpha a)
- rarab (retinoic acid receptor, alpha b)
- rhoub (ras homolog family member Ub)
- rspo2 (R-spondin 2)
- scube2 (signal peptide, CUB domain, EGF-like 2)
- sema3aa (sema domain, immunoglobulin domain (Ig), short basic domain, secreted, (semaphorin) 3Aa)
- slc12a4 (solute carrier family 12 member 4)
- slc4a2a (solute carrier family 4 member 2a)
- snai1b (snail family zinc finger 1b)
- sox11a (SRY-box transcription factor 11a)
- sox19a (SRY-box transcription factor 19a)
- sox19b (SRY-box transcription factor 19b)
- sox2 (SRY-box transcription factor 2)
- sox9b (SRY-box transcription factor 9b)
- sulf2b (sulfatase 2b)
- tcf7 (transcription factor 7)
- tpbg1b (trophoblast glycoprotein 1b)
- tshz3a (teashirt zinc finger homeobox 3a)
- tshz3b (teashirt zinc finger homeobox 3b)
- uba2 (ubiquitin-like modifier activating enzyme 2)
- uncx (UNC homeobox)
- vax2 (ventral anterior homeobox 2)
- wnk1b (WNK lysine deficient protein kinase 1b)
- wnt4 (wingless-type MMTV integration site family, member 4)
- wnt7ba (wingless-type MMTV integration site family, member 7Ba)
- wnt7bb (wingless-type MMTV integration site family, member 7Bb)
- wnt8b (wingless-type MMTV integration site family, member 8b)
- zbtb16a (zinc finger and BTB domain containing 16a)
